# childhood absence epilepsy

Organism: Homo sapiens
Source: Harmonizome dataset DISEASES Text-mining Gene-Disease Association Evidence Scores
Set type: disease
Association: gene-disease associations from automated text-mining of biomedical literature
Measurement: association by text-mining

A childhood electroclinical syndrome that is characterized by brief and frequent absence seizures in children with age of onset between four and ten years. (Human Disease Ontology, DOID_1825)

Genes (36):
CACNG4 HCN1 GRM2 STIP1 CACNA1H SLC1A1 HCN2 GPHN GRM4 DPYSL2 SLC17A7 PRDX6 SLC6A1 LGI1 HSPA9 FSCN3 FSCN2 IVD SPG7 GRM1 CAV3 SV2A GRM5 FSCN1 FOS
LY6E TAP1 SYT1 MAOB SLC2A1 CREB1 BDNF GAD2 SARS1 SMUG1 FBXO17
